# vascular endothelial growth factor receptor binding

Organism: Canis lupus familiaris
Source: Gene Ontology annotations
Aspect: molecular function
Evidence codes: IBA biological aspect of ancestor; IEA electronic annotation; ISS sequence or structural similarity

Binding to a vascular endothelial growth factor receptor.

Genes annotated directly (5):
- VEGFD (vascular endothelial growth factor D): enables, IBA; IEA
- VEGFA (vascular endothelial growth factor A): enables, IEA; ISS; IBA
- VEGFC (vascular endothelial growth factor C): enables, IEA
- VEGFB (vascular endothelial growth factor B): enables, IBA; IEA
- PGF (placental growth factor): enables, IBA; IEA

Further genes annotated to more specific terms (6):
PDCL3, A0A8I3RUT4, CCDC88A, CADM4, GREM1, CDH5

Identifier: GO:0005172
Synonyms: VEGF receptor binding; VEGFR binding
Parent terms: is a cytokine receptor binding; is a growth factor receptor binding
Child terms with annotated genes: vascular endothelial growth factor receptor 1 binding (2); vascular endothelial growth factor receptor 2 binding (7); vascular endothelial growth factor receptor 3 binding (2)
